Organism: Homo sapiens
Source: Harmonizome dataset GWASdb SNP-Phenotype Associations
Set type: phenotype
Association: gene-phenotype associations by manual GWAS curation
Measurement: genetic association by data aggregation from genome-wide association and other genetic association studies

Genes (284):
F13A1, F12, F5, PFN3, ABO, MCF2L, F7, F10, MYH7B, ASPM, F13B, EDEM2, CFHR5, KNG1, RGS14, ZBTB41, TRPC4AP, SLC34A1, SURF4, NSD1, CFHR4, FGB, CFHR2, GSS, ACSS2,
HRG, GRK6, FGA, CFH, MMP24, PIGU, ITCH, LMAN2, LY86-AS1, CRB1, CKAP5, ORM1, LRP4, FGFR4, STKLD1, UNC5A, DBN1, LINC02145, KCNT2, VWF, OR9G1, PRR7, CARINH, MDGA2, CNBD2,
PHF20, CES1, FER1L4, NFS1, UQCC1, ROMO1, F11, CPNE1, ARHGEF28, RBM12, MEAF6, NEGR1, PROCR, NME7, RALY, PDGFC, SACK1C, MYH15, ATG4C, PCGF3, AHCY, CD82, PROC, CSTPP1, CUX2,
ASIP, EIF2S2, DPYD, EIF6, GGT7, IL6R, CHMP4B, STXBP5, ERCC3, SURF2, JMJD1C, MAP3K2, GDF5, CYP27C1, NLRP3, GCKR, NCOA6, RBM39, ERGIC3, C20orf173, EPB41L1, AAR2, VAV2, EPB41L4A, DCHS2,
ASIC2, MYO7B, FGG, STAB2, CBFA2T2, CPS1, ANKRD6, GPN1, CDH2, IWS1, CD300LF, CHD9, ZNF512, DLGAP4, IRF1, SPATA31H1, ESR1, SPPL2A, DBH, PLEC, CEP250, NRG1, FARP2, TP53INP2, MS4A6A,
TOMM7, NDRG3, MTCL2, SLC4A1AP, HGFAC, SLC22A4, BAZ1B, DIP2B, AGBL1, SPAG4, ERBB4, AFDN, TSBP1, SLC22A5, PCCB, SYNE1, HDLBP, CNTNAP2, CNTNAP5, HNF4A, CTNNA1, CMTM8, ATP6V0A4, UMODL1, ROBO2,
LPP, PHACTR2, C19orf47, TBC1D22A, GCA, IL1RN, MAP3K10, UTP6, SMARCA2, LRRC4C, CEP128, LGI1, SEZ6L, CDH4, AOX2P, FRY, FARS2, PLCH1, NFIB, KCNQ1, PEX19, COPA, TANGO6, OPCML, LRMDA,
BTBD9, FAM184A, AKT2, GUCY1A2, PTPRG, ZRANB1, TPP2, IQSEC1, ZNF423, SPOPL, KAZN, ADCY2, FBN3, PRKG1, DLG3, TLCD4-RWDD3, FASTKD3, WRNIP1, ANTXR1, PPFIBP2, SGIP1, SAXO6, TAOK3, LOC285768, CHN2,
TLCD4, MAP6, NEB, RAD50, UVSSA, ADAMTS12, SULT2B1, PEA15, TMEM266, RAP1GAP, SPIRE1, PDE6D, INPP5K, DOCK2, DCAF8, SV2B, ZFHX4, GPR6, AHCYL2, DSCR8, DISC1, ZC3H18, SLC1A3, RETREG2, NT5C2,
FHIT, NWD2, NCALD, SNPH, SP4, NCK2, CSMD1, LRRC28, SRGAP3, RHOBTB1, PTPRD, FGD5, CDH13, SERINC5, BAZ2B, TM7SF3, CTIF, SMOC1, PAPPA, DENND1A, FMN2, PDLIM4, KCNJ6, BRSK1, S100A7A,
RIMS2, MIR9-2HG, SLIT3, ADCY10, DNAAF5, RGS20, SYCP1, ALLC, NCAM2, MECOM, ACSBG2, FSTL4, TEX11, ARHGEF37, IMMT, DHRS4L1, C4orf54, SLFNL1, NCSTN, DRC4, PRKAG2, EDIL3, NRXN3, POU2F1, NECAB2,
ITGA9, CRABP1, PABPC1, ADCY8, TENT4A, UNC5CL, GPR139, DBX2, TNN

Gene set: abnormality of coagulation
An abnormality of the process of blood coagulation. That is, altered ability or inability of the blood to clot. (Human Phenotype Ontology, HP_0001928)
Link: http://jjwanglab.org/gwasdb/gwasdb2/gwasdb2/go_trait/HP:0001928
